N-terminal protein N-methyltransferase activity
Gallus gallus, Gene Ontology annotations

Catalysis of the transfer of a methyl group from S-adenosyl-L-methionine (AdoMet) to the alpha-amino group of the N-terminal amino or imino acid residue of a protein substrate. For example, yeast Tae1p and mammalian family member METTL11A preferentially modify the N-terminal residue of substrates with the N-terminal sequence X-Pro-Lys, where X can be Pro, Ala, or Ser.

Identifier: GO:0071885
Parent terms: is a protein methyltransferase activity; is a S-adenosylmethionine-dependent methyltransferase activity
Aspect: molecular function
Evidence codes: IBA biological aspect of ancestor; IEA electronic annotation

Genes annotated directly (2):
- METTL11B (methyltransferase like 11B): enables, IBA; IEA
- NTMT1 (N-terminal Xaa-Pro-Lys N-methyltransferase 1): enables, IEA
